PMC3381956 F1
Homo sapiens, Enrichr library PFOCR Pathways 2023

Study: PMC3381956
Set type: genes read from a pathway figure of a published paper
Resource: https://pfocr.wikipathways.org/

Genes (12):
- EGF (epidermal growth factor)
- EGFR (epidermal growth factor receptor)
- FADD (Fas associated via death domain)
- HGF (hepatocyte growth factor)
- HIF1A (hypoxia inducible factor 1 subunit alpha)
- KIT (KIT proto-oncogene, receptor tyrosine kinase)
- MET (MET proto-oncogene, receptor tyrosine kinase)
- MTOR (mechanistic target of rapamycin kinase)
- PTEN (phosphatase and tensin homolog)
- SRC (SRC proto-oncogene, non-receptor tyrosine kinase)
- STK11 (serine/threonine kinase 11)
- TSC1 (TSC complex subunit 1)
